Muscle eye brain disease
Homo sapiens, DisGeNET, all sources

UMLS: C0457133
Class: Disease or Syndrome

Score 0.3 or more (14):
POMGNT1 LARGE1 POMT2 FKRP FKTN POMT1 B3GALNT2 GMPPB DAG1 RXYLT1 B4GAT1 POMK POMGNT2 CRPPA

Score below 0.1, mostly text-mined (5):
LAMA2, ZC4H2, COL4A1, MDC1B, ANO5
